Gene list: GOBP_REGULATION_OF_PHOSPHOLIPID_CATABOLIC_PROCESS
Species: Mus musculus
Database: MSigDB 2026.2.Mm, GO biological process
Description: regulation of phospholipid catabolic process
Exact source: GO:0060696

Members (9):
- Pla2g5 (phospholipase A2, group V)
- Enpp7 (ectonucleotide pyrophosphatase/phosphodiesterase 7)
- Apoc1 (apolipoprotein C-I)
- Ldlr (low density lipoprotein receptor)
- Pla2g6 (phospholipase A2, group VI)
- Prkcd (protein kinase C, delta)
- Apoc2 (apolipoprotein C2)
- Idh1 (isocitrate dehydrogenase 1 (NADP+), soluble)
- Scarb1 (scavenger receptor class B, member 1)
